O-fucosylpeptide 3-beta-N-acetylglucosaminyltransferase activity (GO:0033829)
Homo sapiens, miEAA, GO Annotations indirect mature

microRNAs (32):
hsa-miR-125a-3p, hsa-miR-125a-5p, hsa-miR-132-3p, hsa-miR-146a-5p, hsa-miR-181a-5p, hsa-miR-196a-3p, hsa-miR-27a-3p, hsa-miR-27b-3p, hsa-miR-3120-3p, hsa-miR-329-3p, hsa-miR-335-5p, hsa-miR-362-3p, hsa-miR-3622a-5p, hsa-miR-3663-3p, hsa-miR-3941, hsa-miR-4253, hsa-miR-4269, hsa-miR-4690-3p, hsa-miR-513a-5p, hsa-miR-545-3p, hsa-miR-548aj-5p, hsa-miR-548f-5p, hsa-miR-548g-5p, hsa-miR-548p, hsa-miR-548x-5p,
hsa-miR-552-3p, hsa-miR-564, hsa-miR-5685, hsa-miR-603, hsa-miR-6715b-5p, hsa-miR-6856-3p, hsa-miR-6862-5p
